Organism: Homo sapiens
Source: Harmonizome dataset GO Biological Process Annotations 2023
Set type: biological process
Association: gene-biological process associations from curated gene annotations
Measurement: association by literature curation

Genes (36):
AQP6 SLC4A1 SLC4A9 SLC39A8 SLC4A8 AQP1 HBD SLC4A7 SLC4A3 AQP8 AQP5 SLC26A7 RHAG HBG1 CYB5R1 HBA1 SLC14A1 CYB5R5 CYB5R4 HBZ SLC4A4 CA4 UPK3A SLC14A2 SLC4A11
CFTR HBE1 CYB5R2 HBB AQP11 SLC4A10 SLC4A2 CA2 SLC26A6 SLC26A5 HBG2

Gene set: one-carbon compound transport
The directed movement of one-carbon compounds into, out of or within a cell, or between cells, by means of some agent such as a transporter or pore. (Gene Ontology, GO_0019755)
Link: http://amigo.geneontology.org/amigo/term/GO_0019755
